thrombosis, deep vein
Homo sapiens, Harmonizome dataset GAD Gene-Disease Associations

disease cluster belonging to disease group cardiovascular (Genetic Association Database)

Set type: disease
Association: gene-disease associations curated from genetic association studies
Measurement: genetic association by data aggregation from genome-wide association and other genetic association studies

Genes (11):
F8, F2, PROCR, MTHFR, CBS, CPB2, F7, FGB, SERPINE1, PLG, F5
